# cellular response to iron ion starvation

Organism: Aspergillus nidulans FGSC A4
Source: Gene Ontology annotations
Aspect: biological process
Evidence codes: IEA electronic annotation; IEP expression pattern

Any process that results in a change in state or activity of a cell (in terms of movement, secretion, enzyme production, gene expression, etc.) as a result of deprivation of iron ions.

Genes annotated directly (7):
- catA (catalase catA): acts upstream of or within, IEP PMID:12196195
- mirB (protein mirB): acts upstream of or within, IEP PMID:12196195
- mirC (siderophore transporter mirC): involved in, IEA | acts upstream of or within, IEP PMID:12196195
- sidA: involved in, IEA | acts upstream of or within, IEP PMID:12196195
- sidC (nonribosomal siderophore peptide synthase SidC): involved in, IEA | acts upstream of or within, IEP PMID:12196195
- sod2 (superoxide dismutase sodB): acts upstream of or within, IEP PMID:12196195
- sodA: acts upstream of or within, IEP PMID:12196195

Identifier: GO:0010106
Parent terms: is a cellular response to starvation; part of intracellular iron ion homeostasis
